# regulation of cell cycle G2/M phase transition

Organism: Homo sapiens
Source: miEAA, miRPathDB GO Biological process mature

microRNAs (19):
hsa-miR-195-5p, hsa-miR-210-3p, hsa-miR-200c-5p, hsa-miR-193b-3p, hsa-miR-15b-5p, hsa-miR-100-5p, hsa-miR-324-5p, hsa-miR-15a-5p, hsa-miR-92a-3p, hsa-miR-550a-3p, hsa-miR-5003-5p, hsa-miR-196b-5p, hsa-miR-16-5p, hsa-miR-186-5p, hsa-miR-331-3p, hsa-miR-34c-5p, hsa-miR-25-3p, hsa-miR-192-5p, hsa-miR-215-5p
